Organism: Macaca mulatta
Source: Gene Ontology annotations
Aspect: biological process
Evidence codes: IBA biological aspect of ancestor; IEA electronic annotation

Genes annotated directly (7):
- NF2 (NF2, moesin-ezrin-radixin like (MERLIN) tumor suppressor): involved in, IBA
- PTPN23 (protein tyrosine phosphatase non-receptor type 23): involved in, IEA
- MSN (moesin): involved in, IEA; IBA
- DAB2 (DAB adaptor protein 2): involved in, IEA
- RAB21 (RAB21, member RAS oncogene family): involved in, IEA
- EZR (ezrin): involved in, IEA; IBA
- RDX (radixin): involved in, IEA; IBA

GO term: positive regulation of early endosome to late endosome transport
Any process that activates or increases the frequency, rate or extent of early endosome to late endosome transport.
Identifier: GO:2000643
Parent terms: is a positive regulation of intracellular transport; is a regulation of early endosome to late endosome transport
Regulates: positively regulates early endosome to late endosome transport
